Organism: Rattus norvegicus
Source: Reactome, Enrichment Map gene sets
Note: members projected from human orthologs

Genes (133):
- Stx17 (syntaxin 17)
- Copb2 (coat protein complex I subunit beta 2)
- Areg (amphiregulin)
- Arfgap2 (ARF GTPase activating protein 2)
- Rab1a (RAB1A, member RAS oncogene family)
- Dync1i2 (dynein cytoplasmic 1 intermediate chain 2)
- Dync1li1 (dynein cytoplasmic 1 light intermediate chain 1)
- Napg (NSF attachment protein gamma)
- Cnih3 (cornichon family AMPA receptor auxiliary protein 3)
- Ppp6r3 (protein phosphatase 6, regulatory subunit 3)
- Bet1 (Bet1 golgi vesicular membrane trafficking protein)
- Sptbn5 (spectrin, beta, non-erythrocytic 5)
- Folr1 (folate receptor alpha)
- Dync1i1 (dynein cytoplasmic 1 intermediate chain 1)
- Sec23a (SEC23 A, COPII component)
- Tmed9 (transmembrane p24 trafficking protein 9)
- Mia2 (MIA SH3 domain ER export factor 2)
- Col7a1 (collagen type VII alpha 1 chain)
- Dync1li2 (dynein, cytoplasmic 1 light intermediate chain 2)
- Arcn1 (archain 1 coat protein complex I subunit delta)
- Preb (prolactin regulatory element binding)
- Sec16b (SEC16 homolog B, endoplasmic reticulum export factor)
- Capza3 (capping actin protein of muscle Z-line subunit alpha 3)
- Cog4 (component of oligomeric golgi complex 4)
- Cnih1 (cornichon family member 1)
- Trappc6b (trafficking protein particle complex subunit 6B)
- Copz2 (coat protein complex I subunit zeta 2)
- Sptbn2 (spectrin, beta, non-erythrocytic 2)
- Actr10 (actin related protein 10)
- Sptbn1 (spectrin, beta, non-erythrocytic 1)
- Trappc2 (trafficking protein particle complex subunit 2)
- Copa (coat protein complex I subunit alpha)
- Stx5 (syntaxin 5)
- Arf1 (ARF GTPase 1)
- Cd59b (CD59b molecule)
- Dync1h1 (dynein cytoplasmic 1 heavy chain 1)
- Gosr2 (golgi SNAP receptor complex member 2)
- Actr1a (actin related protein 1A)
- Spta1 (spectrin, alpha, erythrocytic 1)
- Dctn1 (dynactin subunit 1)
- Cog8 (component of oligomeric golgi complex 8)
- Capzb (capping actin protein of muscle Z-line subunit beta)
- Arf3 (ARF GTPase 3)
- Copg2 (coat protein complex I subunit gamma 2)
- Sec22a (SEC22 homolog A, vesicle trafficking protein)
- Dctn6 (dynactin subunit 6)
- Sec16a (SEC16 homolog A, endoplasmic reticulum export factor)
- Tmed7 (transmembrane p24 trafficking protein 7)
- Tgfa (transforming growth factor alpha)
- Cog7 (component of oligomeric golgi complex 7)
- Mia3 (MIA SH3 domain ER export factor 3)
- Nsf (N-ethylmaleimide sensitive factor, vesicle fusing ATPase)
- Cog6 (component of oligomeric golgi complex 6)
- Sec22b (SEC22 homolog B, vesicle trafficking protein)
- Kdelr3 (KDEL endoplasmic reticulum protein retention receptor 3)
- Kdelr1 (KDEL endoplasmic reticulum protein retention receptor 1)
- Dctn2 (dynactin subunit 2)
- Dctn5 (dynactin subunit 5)
- Ctsz (cathepsin Z)
- Ykt6 (YKT6 vesicular SNARE protein)
- Capza2 (capping actin protein of muscle Z-line subunit alpha 2)
- Gria1 (glutamate ionotropic receptor AMPA type subunit 1)
- Sec24d (SEC24 homolog D, COPII component)
- Dctn3l1 (dynactin 3-like 1)
- Trappc9 (trafficking protein particle complex subunit 9)
- Cog3 (component of oligomeric golgi complex 3)
- Sar1b (secretion associated, Ras related GTPase 1B)
- Arfgap3 (ARF GTPase activating protein 3)
- Lman1l (lectin, mannose-binding, 1 like)
- Tmem115 (transmembrane protein 115)
- Napa (NSF attachment protein alpha)
- Sec23ip (SEC23 interacting protein)
- Sec31a (SEC31 homolog A, COPII component)
- Ctsc (cathepsin C)
- Dynll1 (dynein light chain LC8-type 1)
- Tfg (trafficking from ER to golgi regulator)
- Trappc3 (trafficking protein particle complex subunit 3)
- Arf5 (ARF GTPase 5)
- Sptbn4 (spectrin, beta, non-erythrocytic 4)
- Bet1l (Bet1 golgi vesicular membrane trafficking protein-like)
- Uso1 (USO1 vesicle transport factor)
- Sec24b (SEC24 homolog B, COPII component)
- Cog1 (component of oligomeric golgi complex 1)
- Sec24c (SEC24 homolog C, COPII component)
- Cog2 (component of oligomeric golgi complex 2)
- Trappc4 (trafficking protein particle complex subunit 4)
- Capza1 (capping actin protein of muscle Z-line subunit alpha 1)
- Golgb1 (golgin B1)
- Ankrd28 (ankyrin repeat domain 28)
- Kdelr2 (KDEL endoplasmic reticulum protein retention receptor 2)
- Trappc10 (trafficking protein particle complex subunit 10)
- Trappc5 (trafficking protein particle complex subunit 5)
- Copg1 (coat protein complex I subunit gamma 1)
- F8 (coagulation factor VIII)
- Serpina1 (serpin family A member 1)
- Trappc6a (trafficking protein particle complex subunit 6A)
- Arf4 (ARF GTPase 4)
- Dctn4 (dynactin subunit 4)
- Lman1 (lectin, mannose-binding, 1)
- Gbf1 (golgi brefeldin A resistant guanine nucleotide exchange factor 1)
- Golga2 (golgin A2)
- Gorasp1 (golgi reassembly stacking protein 1)
- Sptan1 (spectrin, alpha, non-erythrocytic 1)
- Ppp6c (protein phosphatase 6, catalytic subunit)
- Scfd1 (sec1 family domain containing 1)
- Cnih2 (cornichon family AMPA receptor auxiliary protein 2)
- Sec13 (SEC13, nuclear pore and COPII component)
- Tmed3 (transmembrane p24 trafficking protein 3)
- Trappc2l (trafficking protein particle complex subunit 2L)
- Sec24a (SEC24 homolog A, COPII component)
- Ank1 (ankyrin 1)
- Csnk1d (casein kinase 1, delta)
- Napb (NSF attachment protein beta)
- Gosr1 (golgi SNAP receptor complex member 1)
- Cog5 (component of oligomeric golgi complex 5)
- Ins1 (insulin 1)
- Tmed2 (transmembrane p24 trafficking protein 2)
- Cope (coat protein complex I subunit epsilon)
- Tbc1d20 (TBC1 domain family, member 20)
- LOC100909916 (trafficking protein particle complex subunit 2-like protein-like)
- Dynll2 (dynein light chain LC8-type 2)
- Tmed10 (transmembrane p24 trafficking protein 10)
- Sec31b (SEC31 homolog B, COPII component)
- Cd55 (CD55 molecule (Cromer blood group))
- Sec22c (SEC22 homolog C, vesicle trafficking protein)
- Rab1b (RAB1B, member RAS oncogene family)
- Sptb (spectrin, beta, erythrocytic)
- Mcfd2 (multiple coagulation factor deficiency 2, ER cargo receptor complex subunit)
- Copz1 (coat protein complex I subunit zeta 1)
- Copb1 (coat protein complex I subunit beta 1)
- Trappc1 (trafficking protein particle complex subunit 1)
- Lman2 (lectin, mannose-binding 2)
- Arfgap1 (ARF GTPase activating protein 1)

Pathway: ER to Golgi Anterograde Transport
Identifier: 10185127
